Calcium (Ca)
Therapeutic Target Database, successful target



Drugs by highest clinical status
Approved: Cellulose Sodium Phosphate (modulator); Etidronate Disodium (modulator)
